GO term: thiamine biosynthetic process
Species: Escherichia coli K-12
Database: Gene Ontology annotations
Description: The chemical reactions and pathways resulting in the formation of thiamine (vitamin B1), a water soluble vitamin present in fresh vegetables and meats, especially liver.
Identifier: GO:0009228
Synonyms: thiamin anabolism; thiamin biosynthetic process; thiamine biosynthesis; thiamine formation; thiamine synthesis; vitamin B1 biosynthesis
Parent terms: is a thiamine metabolic process; is a primary alcohol biosynthetic process; is a thiamine-containing compound biosynthetic process
Child terms with annotated genes: thiamine salvage (3)
Aspect: biological process
Evidence codes: IBA biological aspect of ancestor; IDA direct assay; IEA electronic annotation; IMP mutant phenotype; NAS non-traceable author statement

Genes annotated directly (11):
- cof (HMP-PP phosphatase): acts upstream of or within, IMP PMID:15292217
- dxs (1-deoxy-D-xylulose-5-phosphate synthase): acts upstream of or within, IMP PMID:15292217 | involved in, IEA
- iscS (cysteine desulfurase IscS): involved in, NAS PMID:10753862
- thiC (phosphomethylpyrimidine synthase): acts upstream of or within, IDA PMID:15326535 | involved in, IEA; IBA
- thiD (bifunctional hydroxymethylpyrimidine kinase/phosphomethylpyrimidine kinase): involved in, IEA; IBA
- thiE (thiamine phosphate synthase): acts upstream of or within, IDA PMID:10382260 | involved in, IEA; IBA
- thiG (1-deoxy-D-xylulose 5-phosphate:thiol sulfurtransferase): acts upstream of or within, IMP PMID:8432721 | involved in, IEA; IBA
- thiH (2-iminoacetate synthase): acts upstream of or within, IMP PMID:8432721 | involved in, IEA; IBA
- thiI (tRNA uridine 4-sulfurtransferase): involved in, NAS PMID:10753862; IMP PMID:9632726
- thiL (thiamine monophosphate kinase): acts upstream of or within, IDA PMID:4567662 | involved in, IEA; IBA
- thiM (hydroxyethylthiazole kinase): involved in, IEA

Shown not to apply (1):
- yajL (protein/nucleic acid deglycase 3): involved in, NAS PMID:9592144

Complexes and other annotated entities (2):
- iscS-thiI sulfurtransferase complex: involved in, NAS PMID:10753862
- thiG-thiH thiazole phosphate synthase complex: involved in, IEA

Further genes annotated to more specific terms (1):
- pdxK (pyridoxine/pyridoxal/pyridoxamine kinase)
